GO term: post-embryonic digestive tract morphogenesis
Species: Rattus norvegicus
Database: Gene Ontology annotations
Description: The process, occurring during the post-embryonic phase, by which the anatomical structures of the digestive tract are generated and organized. The digestive tract is the anatomical structure through which food passes and is processed.
Identifier: GO:0048621
Parent terms: is a post-embryonic animal morphogenesis; part of digestive tract morphogenesis
Aspect: biological process
Evidence codes: ISO sequence orthology

Genes annotated directly (1):
- Nkx2-3 (NK2 homeobox 3): acts upstream of or within, ISO
